Organism: Homo sapiens
Source: DSigDB
Evidence: ChEMBL activity

Targets (1):
- HSD17B10 (hydroxysteroid 17-beta dehydrogenase 10): Potency 7943.3 nM

Compound: Esculin
